# Lesch-Nyhan syndrome

Organism: Homo sapiens
Source: DISEASES (Jensen lab), knowledge channel; confidence from 1 to 5

A purine-pyrimidine metabolic disorder characterized by mental retardation, spastic cerebral palsy, choreoathetosis, uric acid urinary stones, and self-destructive biting of fingers and lips that has material basis in mutation in the HPRT1 gene on chromosome Xq26.

Genes annotated directly (1):
- HPRT1 (hypoxanthine phosphoribosyltransferase 1): confidence 5, MedlinePlus

Identifier: DOID:1919
Synonyms: choreoathetosis self mutilation hyperuricemia syndrome; choreoathetosis self mutilation syndrome; choreoathetosis self-mutilation syndromes; complete HGPRT deficiency disease; complete HPRT deficiencies; complete HPRT deficiency
Parent terms: is a X-linked recessive disease; is a syndrome; is a purine-pyrimidine metabolic disorder; is a Metabolic Brain Diseases, Inborn; is a X-Linked Intellectual Developmental Disorders
